Gene list: Bloch Sulzberger syndrome
Species: Homo sapiens
Database: Enrichr library DisGeNET
Set type: genes associated with a disease
Resource: https://www.disgenet.org

Genes (22):
AR ARMC9 BGN CD38 CHUK COX8A EDA G6PD GPI IFNG IKBKG IKBKGP1 IL4 NF1 NF2 NFKB1 PGPEP1 PRKG1 PROKR2 SHARPIN TNFRSF1A TRAF6
